# positive regulation of peptidyl-serine phosphorylation

Organism: Danio rerio
Source: Gene Ontology annotations
Aspect: biological process
Evidence codes: ISS sequence or structural similarity

Any process that activates or increases the frequency, rate or extent of the phosphorylation of peptidyl-serine.

Genes annotated directly (1):
- mad2l2 (mitotic arrest deficient 2 like 2): involved in, ISS

Identifier: GO:0033138
Parent terms: is a positive regulation of protein phosphorylation; is a regulation of peptidyl-serine phosphorylation
Regulates: positively regulates peptidyl-serine phosphorylation
